Organism: Pseudomonas aeruginosa PAO1
Source: Gene Ontology annotations
Aspect: cellular component
Evidence codes: IBA biological aspect of ancestor; IEA electronic annotation

Genes annotated directly (4):
- ambB (protein AmbB): part of, IBA
- PA1221 (hypothetical protein): part of, IBA
- pcpS (4'-phosphopantetheinyl transferase): part of, IEA
- pvdJ (pyoverdine biosynthesis protein PvdJ): part of, IBA

GO term: enterobactin synthetase complex
A multienzyme complex usually composed of four proteins, EntB, EntD, EntE and EntF. Plays a role in the enterobactin biosynthesis pathway.
Identifier: GO:0009366
Synonyms: enterochelin synthetase complex
Parent terms: is a intracellular protein-containing complex; is a catalytic complex
